# mesonephric duct development

Organism: Macaca mulatta
Source: Gene Ontology annotations
Aspect: biological process
Evidence codes: IEA electronic annotation

The process whose specific outcome is the progression of a mesonephric duct over time, from its initial formation to a mature structure. A mesonephric duct is a tube drains the mesonephros.

Genes annotated directly (3):
- PKD1 (polycystin 1, transient receptor potential channel interacting): involved in, IEA
- WNT11 (Wnt family member 11): involved in, IEA
- PKD2 (polycystin 2, transient receptor potential cation channel): involved in, IEA

Further genes annotated to more specific terms (1):
- OSR1 (odd-skipped related transcription factor 1)

Identifier: GO:0072177
Synonyms: Wolffian duct development
Parent terms: is a mesonephric tubule development; is a nephric duct development
Child terms with annotated genes: mesonephric duct morphogenesis (1)
